Set: Peripheral T-cell lymphoma
Species: Homo sapiens
Database: Enrichr library Rare Diseases GeneRIF Gene Lists
Set type: genes associated with a disease
Resource: https://www.ncbi.nlm.nih.gov/gene/about-generif

Genes (301):
CLEC4M, CCL5, GZMM, PNPT1, ATM, NAMPT, MIR150, PTTG1, HPRT1, CD14, CCND1, HLA-A, RHOA, CYLD, VAV1, CADM1, H4C16, MIR223, BCL2, MYB, NAPSA, BSG, TLX3, DNMT3A, HLA-B,
CCL17, RELA, REL, CISH, MIR125B2, TNFAIP3, JUND, RASSF10, MIR21, CD38, CXCR4, CD40, IL5, MIR181A1, BCL2L2, CCL3, TRBV6-2, HDAC1, NFKB1, CXCL13, VCAN, TUBB3, IL22, MMP3, CD27,
ZBTB16, MCAM, GZMB, SOCS1, CXCR5, MIR15A, TFR2, MIR135A1, ETV6, DPP4, MMP7, TP73, TIPE2, UQCC1, IL7R, NPM1, TRGV9, GZMH, VEGFA, PTPN2, FYN, TNFRSF1B, NKX2-5, CD40LG, ULBP1,
HDAC2, TAL1, LAG3, ZEB1, CD99, DOCK8, BIRC5, IL17A, MIR187, ERCC1, RASSF6, BBC3, STIL, CD1D, MAF, SNCG, ICOS, MYC, CD33, CD69, FCER1G, CCL4, PAX5, NCAM1, IDH2,
MIR181A2, NTSR1, ITK, CCL22, TET1, MAP3K14, BMP6, TBX21, IFITM1, YBX1, IL9, BCL11B, MMP1, IFNG, HMMR, AURKA, VCAM1, MS4A1, PRAME, IL2RB, TNF, MICB, STK10, DUSP22, FOXP3,
PDCD10, CDKN1C, CD19, POGLUT1, PLCG1, AKT1, CD52, SORL1, CHEK2, AICDA, IL1RN, CCR4, SMAD7, MIR155, PTH1R, CD274, TGFB1, GBP5, TP53, TNFSF8, TCL1A, CHEK1, ID2, NOTCH3, IL2,
TNFRSF11B, KCNK18, PRKCH, ICAM1, HLA-DRB1, RASSF1, PAK1, PIN1, BTLA, TNFRSF8, TERT, DLEC1, VEGFC, NME1, CYP3A5, TET2, RARA, CSF1R, PIAS3, PTPN6, CARD11, SMAD3, CTLA4, CDKN1B, TRDV2,
CCR5, SLCO1B3, MIR125B1, IRF5, TNFSF10, PDGFA, TSLP, MIR502, CCL27, IRF4, CD247, CDKN2A, IL9R, MALT1, BCL3, LAT2, SYK, ALK, MIR122, PTEN, CD200, CD8A, MTOR, IL21, CCR10,
ABCB1, IL2RA, HDAC6, NOX5, FAS, MIR29A, FASLG, FLT4, PTGS2, GATA3, BTN3A1, PRDM16, MMP9, PMEL, SIRT1, ADARB1, JAG1, TRB, ARG2, CD164, DNM3, IL21R, ICAM3, TRD, ARHGAP24,
ZAP70, MLH1, CCR9, HACE1, IL1B, NCR1, BCL6, FOXO3, KDR, FOXP1, SLC29A1, TP63, LEF1, PTHLH, EPHA3, BCL10, HNF1A, MME, PLS3, PPP4C, WT1, MAPK1, PMPCB, PDGFRA, KMT5A,
KIR3DL2, TRG, CD28, ASCL2, SSX2, LMO2, FLT1, JAK1, STAT1, KLRD1, JAK2, IL7, PDCD1, CCR7, CXCR3, CD7, FLI1, NOS2, HAVCR2, CD209, MTAP, CDKN1A, CD70, LCP2, NAPRT,
PVR, TNFRSF13C, ENTPD1, CBLB, BCL2L1, CDK6, CDO1, FGFR3, STX11, STAT3, PRKCD, CYP3A4, BRAF, KLRC1, UGT1A1, GSK3B, NOTCH1, CLU, NECTIN2, EGR1, IL15, ARHGDIB, TRA, PDCD1LG2, IL4,
TOX
